Organism: Drosophila melanogaster
Source: FlyBase phenotype annotations (phenotypic class, or the anatomical structure affected)

Genes whose perturbation gives this phenotype (1):
- Fa2h (Fatty acid 2-hydroxylase): Fa2h<KO1> (larval stage) PMID:38359821; Fa2h<w+> (larval stage) PMID:38359821

Phenotype: aristal sensory neuron VP3
Adult unilateral thermosensory neuron with its sensory dendrite in an aristal sensillum and an axonal projection to antennal lobe glomerulus VP3 (Stocker et al., 1990; Alpert et al., 2020; Benton et al., 2025). It has large, elaborate sensory endings (Budelli et al., 2019). It is transiently activated by temperature decreases and transiently inhibited by temperature increases (Budelli et al., 2019). It expresses the cooling-specific Ir21a and the co-receptors Ir25a and Ir93a, with all three being required for sensitivity to cooling (Budelli et al., 2019). There are around 3-4 of these cells per hemisphere (Marin et al., 2020).
Identifier: FBbt:00007576
Synonyms: ArA; aristal neuron (VP3); cold aristal neuron; cold cell; cool aristal neuron; cool cell
Parent terms: is a neuron of aristal sensillum; is a unilateral antennal lobe receptor neuron
